Organism: Homo sapiens
Source: ChEA3 tissue library, endocrine glands
Content: genes co-expressed with the factor in samples of this tissue

Co-expressed genes (300):
ZNF676, FRMPD2, ZNF727, MTMR7, ZNF649, FRMPD2B, RIMBP2, ALK, RP11-448K10.1, FRMD3, AF131215.1, MAGI3, PIWIL1, GREB1L, OR10AD1, AC026348.1, TRPC5, TMPPE, RP11-550A18.1, MRPS35P3, LCA5, TRRAP, HYDIN2, SAMD4A, CIAPIN1P,
AKAP9, RP11-602M11.4, HIPK1, ZNF652P1, ZNF91, TENM1, ZNF772, SNX18P1Y, RP1-161N10.1, KMT2C, NONOP2, RP11-550A9.1, AC005042.2, PLCG2, PLXNA4, ZNF136, RP11-118B18.3, MED13, CC2D2B, ST6GAL2, ZNF682, IKZF2, DPY19L2P3, SLC7A2, GPD2,
LRBA, ZNF354B, VN1R85P, FHIP1A, KDM4C, RP11-395M19.1, GXYLT2, ARHGAP5, TP53BP1, AC136896.2, RP1-3E10.2, SLC2A3P2, RP11-342L8.2, OCLN, CTD-2007H13.1, CNMD, IGSF1, MAOA, CHD8, HYDIN, ESR1, RHOT1P1, RP11-255H23.2, DNAJC3, ITSN2,
MKRN5P, NMNAT1P1, RP11-248J23.7, AC084290.2, DENND4C, OR52B6, TCF20, ARRDC3, IQGAP1, RP11-556G22.1, ZNF782, EML4, NIPAL3, GTF3C1, ZNF208, LL0XNC01-131B10.2, PIK3R4, SIPA1L2, OR11Q1P, LONRF2, BAZ2B, XPR1, PCDHGB3, TMEM215, PSEN1,
RP3-384D21.2, ARFGEF3, NDUFB4P6, TVP23CP1, ZNF17, HTR1DP1, PCDH7, PDK4, AC011816.1, PATJ, DDX3P1, PCM1, SPRING1, POLR3DP1, ZNF214, INSYN2A, RP11-376N17.4, BMP2KL, EFCAB13, AC002400.1, ZHX2, USP37, ALMS1, RP11-93M12.1, LMTK2,
REL, AFF1, ENPP7P10, RP11-162G10.1, SCAF8, LRIG3, HDAC1P1, VAV3, CCT4P2, GOLGB1, IQUB, ERVV-1, CEP128, PHB1P12, DMXL1, SYNJ1, TIPARP, CCDC186, BNIP3P30, TUT4, BRAF, NAV2, RP11-173G21.1, CTNNB1, ZNF808,
SMG1P3, ATP8B1, CRYBG1, DPRXP7, TMEM132D, CHRNA9, BAZ1B, ATP11A, ZNF721, MITF, ZCCHC12, ZNF736, STOX1, PIGQP1, BDP1, RP11-665C16.1, MED28P3, FSCN1P1, GOLGA4, PLLP, LRRC1, DOCK3, AFDN, NDUFA3P2, AC104058.1,
RASEF, CCDC148, EIF4A2P2, CPD, ZNF441, ZNF460, XKR6, RP11-530N7.2, RP11-437B10.1, MFSD2A, KMT2E, ABI2, RP11-147L13.7, ZNF559-ZNF177, AP000769.1, ERC1, RP11-354B3.1, ZNF730, ZNF44, RANBP2, ENTPD1, LETM1P2, MDN1, KRTAP5-11, NBEA,
ARHGEF34P, AL136097.1, DNAH6, NBPF26, CNTRL, PALS1, ATP9A, ST13P14, HMGN2P28, BOC, ZBTB11, STK32A, CTC-250P20.1, RP11-6J24.3, RP11-114N19.5, BNIP3P16, LRRK2, REV3L, REST, RPAP2, PARP14, USP17L2, DOP1A, RP11-757O6.6, RPS6KA3,
RP11-317B17.4, LDLRAD4, COL4A5, RIMBP3, SLC11A2, KLHL11, FNDC3B, NAGS, NANOGP4, TAS2R19, DNAJC22, KBTBD11-OT1, CDKL2, LRP4, STRBP, UTRN, MACF1, ZNF680P1, FAM241A, FNDC1, CHD6, ANKHD1, FAM184A, TAS2R3, ZNF184,
SMG1P5, WEE1, RP11-767N6.2, AFTPH, MAK, ITGB3, RP11-550I24.3, GAPVD1, CDC42EP3P1, KMT2A, ADAMTS9, TRIP12, RP11-174F8.1, SOS2, AC011330.5, LCLAT1, HRK, AC008072.1, OR5BH1P, ERCC6, ZNF350, ZNF14, ANKRD36B, C1GALT1P1, TNFRSF10C,
KLHDC10, RP11-204M4.1, TRANK1, OR52B5P, RP11-231N9.1, RP11-1070B7.2, ARL13B, NUMB, HIVEP2, HNRNPLL, ZNF627, PMS2P3, OR11N1P, BNIP3P42, SLIT3, ZNF680, LYST, PHF8, LINC00328-2P, KIAA1328, EGFEM1P, KDM3B, HMGN1P7, RP11-274B21.1, DSP

Transcription factor: ZNF728 (zinc finger protein 728)
